Organism: Homo sapiens
Source: GenCC gene-disease validity submissions

Genes (2):
- KRT1 (keratin 1): supportive (autosomal dominant, Orphanet) PMID:25774499
- KRT10 (keratin 10): strong (autosomal dominant, Genomics England PanelApp); supportive (autosomal dominant, Orphanet) PMID:20798280

Disease: congenital reticular ichthyosiform erythroderma
Identifier: MONDO:0012208
